Organism: Homo sapiens
Source: Enrichr library Rummagene signatures
Set type: gene sets mined from supplementary tables of open-access papers
Resource: https://rummagene.com/

Labelled down (65):
- ANKS1A (ankyrin repeat and sterile alpha motif domain containing 1A)
- APCDD1 (APC down-regulated 1)
- ARHGEF26 (Rho guanine nucleotide exchange factor 26)
- AUTS2 (activator of transcription and developmental regulator AUTS2)
- BCAR3 (BCAR3 adaptor protein, NSP family member)
- BCL11A (BCL11 transcription factor A)
- BCL11B (BCL11 transcription factor B)
- BCL6 (BCL6 transcription repressor)
- BICRAL (BICRA like chromatin remodeling complex associated protein)
- BMAL1 (basic helix-loop-helix ARNT like 1)
- BTG1 (BTG anti-proliferation factor 1)
- CAMK1D (calcium/calmodulin dependent protein kinase ID)
- CCDC6 (coiled-coil domain containing 6)
- CDK6 (cyclin dependent kinase 6)
- COP1 (COP1 E3 ubiquitin ligase)
- DACT2 (dishevelled binding antagonist of beta catenin 2)
- DIP2B (DIP2 acetate--CoA ligase B (putative))
- EFNA1 (ephrin A1)
- ELL2 (elongation factor for RNA polymerase II 2)
- EMP2 (epithelial membrane protein 2)
- EXPH5 (exophilin 5)
- FAM117B (family with sequence similarity 117 member B)
- FGFR2 (fibroblast growth factor receptor 2)
- FGFR3 (fibroblast growth factor receptor 3)
- FOXJ3 (forkhead box J3)
- GAS1 (growth arrest specific 1)
- GLIS1 (GLIS family zinc finger 1)
- GPT2 (glutamic--pyruvic transaminase 2)
- IMPA2 (inositol monophosphatase 2)
- JARID2 (jumonji and AT-rich interaction domain containing 2)
- KCNMB4 (potassium calcium-activated channel subfamily M regulatory beta subunit 4)
- KDM6A (lysine demethylase 6A)
- MAF (MAF bZIP transcription factor)
- MAP3K5 (mitogen-activated protein kinase kinase kinase 5)
- MEGF9 (multiple EGF like domains 9)
- MRTFB (myocardin related transcription factor B)
- NUP35 (nucleoporin 35)
- OTUD1 (OTU deubiquitinase 1)
- OVOL2 (ovo like zinc finger 2)
- PARD3 (par-3 family cell polarity regulator)
- PPP2R3A (protein phosphatase 2 regulatory subunit B''alpha)
- PPP2R5A (protein phosphatase 2 regulatory subunit B'alpha)
- PRKCZ (protein kinase C zeta)
- PUM2 (pumilio RNA binding family member 2)
- RAPGEF2 (Rap guanine nucleotide exchange factor 2)
- RASAL2 (RAS protein activator like 2)
- RASSF3 (Ras association domain family member 3)
- RIN2 (Ras and Rab interactor 2)
- RXRA (retinoid X receptor alpha)
- SLC2A1 (solute carrier family 2 member 1)
- SLC38A2 (solute carrier family 38 member 2)
- SPPL3 (signal peptide peptidase like 3)
- TACC2 (transforming acidic coiled-coil containing protein 2)
- TLE4 (TLE family member 4, transcriptional corepressor)
- TNFAIP8 (TNF alpha induced protein 8)
- TNFRSF19 (TNF receptor superfamily member 19)
- TOM1L2 (target of myb1 like 2 membrane trafficking protein)
- TP63 (tumor protein p63)
- TSPAN5 (tetraspanin 5)
- VAV3 (vav guanine nucleotide exchange factor 3)
- WDR70 (WD repeat domain 70)
- WNT4 (Wnt family member 4)
- ZFP64 (ZFP64 zinc finger protein)
- ZNF395 (zinc finger protein 395)
- ZNF609 (zinc finger protein 609)

Set: PMC2874014-pone.0010776.s001.xls-Table 1-Table S1 Genes DOWN Regulated
Study: PMC2874014
